Rabbit hemorrhagic disease virus-SD: curated Gene Ontology annotations
Source: UniProt-GOA
Evidence codes: ISS sequence or structural similarity

host cell cytoplasm (cellular component, GO:0030430)
- ORF1 (Genome polyprotein): located in, ISS

ribonucleoside triphosphate phosphatase activity (molecular function, GO:0017111)
- ORF1: enables, ISS
